# increased corneal curvature

Organism: Homo sapiens
Source: Harmonizome dataset GWASdb SNP-Phenotype Associations
Set type: phenotype
Association: gene-phenotype associations by manual GWAS curation
Measurement: genetic association by data aggregation from genome-wide association and other genetic association studies

An increase in the degree of curvature of the cornea compared to normal. (Human Phenotype Ontology, HP_0100692)

Genes (27):
- GPC6 (glypican 6)
- NKAIN2 (sodium/potassium transporting ATPase interacting 2)
- MDGA2 (MAM domain containing glycosylphosphatidylinositol anchor 2)
- PDE4D (phosphodiesterase 4D)
- PTN (pleiotrophin)
- FLJ45872
- NXPH1 (neurexophilin 1)
- TMPRSS9 (transmembrane serine protease 9)
- GRIN2B (glutamate ionotropic receptor NMDA type subunit 2B)
- SGCA (sarcoglycan alpha)
- PRICKLE2 (prickle planar cell polarity protein 2)
- STX8 (syntaxin 8)
- CACNB4 (calcium voltage-gated channel auxiliary subunit beta 4)
- RFX8 (regulatory factor X8)
- IFIH1 (interferon induced with helicase C domain 1)
- AATF (apoptosis antagonizing transcription factor)
- SNTG1 (syntrophin gamma 1)
- DSP (desmoplakin)
- PCMTD1 (protein-L-isoaspartate (D-aspartate) O-methyltransferase domain containing 1)
- PXDNL (peroxidasin like)
- CNBD1 (cyclic nucleotide binding domain containing 1)
- TRIM67 (tripartite motif containing 67)
- DAB1 (DAB adaptor protein 1)
- ADAM18 (ADAM metallopeptidase domain 18)
- CSMD1 (CUB and Sushi multiple domains 1)
- CASS4 (Cas scaffold protein family member 4)
- TCF4 (transcription factor 4)

Link: http://jjwanglab.org/gwasdb/gwasdb2/gwasdb2/go_trait/HP:0100692
